Organism: Homo sapiens
Source: Harmonizome dataset DISEASES Text-mining Gene-Disease Association Evidence Scores
Set type: disease
Association: gene-disease associations from automated text-mining of biomedical literature
Measurement: association by text-mining

Genes (302):
DNAAF4, KIAA0319, DCDC2, ROBO1, MRPL19, GCFC2, KIAA0319L, IMPACT, TDP2, ZNF280D, DOCK4, LRRC37A3, LRRC37A, DIP2A, ARL17A, SLITRK2, ARL17B, ELP1, PTCHD1, CNTNAP2, NF1, MORN4, FMR1NB, KAAG1, SLC47A2,
ACOT13, FMR1, SNX13, CDH8, ATP2C2, LRRC37A4P, DCDC1, FOXP2, POLR1F, PLA2G4B, FMR1-AS1, FERD3L, CMIP, DCX, TBX1, ZNF778, NTAN1, CNTNAP5, MECP2, NEGR1, AFF2, PAPOLG, NODAL, SCLT1, DRD4,
COLEC11, SEMA4F, NEUROD6, TMOD2, TUBGCP5, MKKS, DGKI, CXXC5, RNF135, FAM215A, KANSL1, CEP164, ALDH5A1, GRIK4, GSPT2, SEPHS1, THRB, COPS2, GTF2I, LRRTM1, TCF12, TMOD3, ZNF74, MYO18B, VARS1,
AUH, PCSK6, MKRN3, PLCB2, DRD5, WDR13, GABRG3, HTR1D, ACADS, TMOD4, CCT2, SLC2A3, CAMK2G, MYO5B, NPAS3, SLC17A5, ADGRL3, LSAMP, NEDD4L, A1CF, DRD3, ARFGEF2, PSAP, PDE7B, LVRN,
PURA, MEIS2, PNMA2, TK2, ATP10A, FSIP1, GNPTG, MC5R, SYN1, MED12, SPEG, GLRA2, DLX1, IMMP2L, NAGPA, DYM, NCOA2, PXDN, MSI2, LARGE2, FLNA, IQCB1, ZBTB20, RAP2A, SLC7A11,
OTX1, ITPA, AUTS2, CPS1, SNRPN, APPL1, PRMT2, NLGN4X, ROBO2, SOD1, CDK5RAP2, SLC6A3, GABRA5, SEMA3C, SIM1, CYFIP1, NDE1, EFS, ASIC2, HTR1F, HEMK1, GLDC, HIRA, DPP6, CDH4,
KDM5C, BHLHE41, TIMELESS, ADD3, HAL, GNPTAB, BHLHE40, ATP1A3, ABCA2, FTCD, COA8, DLAT, KIF3A, ZNF804A, NFIC, NFIX, TRIM32, MAP4K5, PCDH11X, ST13, FBXW2, GAMT, SPTBN1, METTL13, CSPG5,
GRIA1, UBE3A, RELN, HSD17B10, SPRED1, SLC6A8, KCNK2, MAPT, SLURP1, CNTF, TSC2, MRPL58, LSR, ADD2, NMS, DLD, DCLK1, CGA, NCAN, PTPRZ1, MYBPC1, DLG3, CRHR1, RPS6KA3, MASP1,
PCNT, NRP2, SEMA6C, TPH1, MYRF, G6PC3, SPG11, SEPTIN2, AP1M2, MYCN, CHRNA7, IKBKG, SGCE, EYA1, DEDD, AMFR, HTR2C, OMG, SLC16A2, NRGN, ALDH3A2, VCP, ASL, UBIAD1, GRIA4,
ADRA2A, GRIN2B, ASPM, KDM6A, AP2M1, EFEMP1, EEA1, GABARAP, NRXN1, NF2, MCPH1, PDLIM1, NIPBL, KMT2B, BBOX1, BCL11A, GLUD1, PHB2, GABRB3, GJB2, LRPAP1, GRN, LPP, CAMP, TARDBP,
S100B, PAX6, PTPN11, PROP1, TARS1, DSC3, NDN, NME1, NHS, ENPEP, CASK, GABBR1, TCF4, TXNRD2, TRPV6, CEBPD, OCA2, EPM2A, ATP1A2, CNOT2, SORL1, CD6, CBS, PRNP, APOH,
ADAMTS13, TES, CCL20, MBP, MAPK14, LSS, GK, PROX1, CALB2, RTN4R, DRD2, RRM2, CTTN, RHCE, ID2, F5, MOG, CYP19A1, SMPD1, TCN2, SPTB, INA, KAT5, PSEN2, ACHE,
SLC6A4, PSEN1

Set: learning disability
A specific developmental disorder that involves difficulty in scholastic skills such as reading, writing, spelling, reasoning, recalling and/or organizing information resulting from the brain's inability to receive and process information. (Human Disease Ontology, DOID_8927)
